Organism: Homo sapiens
Source: CellMarker 2.0
Tissue: Lung
Condition: Non-small Cell Lung Cancer

Marker genes (1):
- VIM (vimentin): experiment (PMID 34916290)

Cell type: Mesenchymal stem cell, Lung, Non-small Cell Lung Cancer
Cell Ontology: CL:0000134
Papers: Volumetric compression develops noise-driven single-cell heterogeneity. Proceedings of the National Academy of Sciences of the United States of America 2021 (PMID 34916290)
